response to water-immersion restraint stress
Arabidopsis thaliana, Gene Ontology annotations

Any process that results in a change in state or activity of a cell or an organism (in terms of movement, secretion, enzyme production, gene expression, etc.) as a result of water immersion while being held immobile.

Identifier: GO:1990785
Synonyms: response to immobilization stress combined with water immersion
Parent terms: is a response to immobilization stress
Aspect: biological process
Evidence codes: IEP expression pattern; IMP mutant phenotype

Genes annotated directly (2):
- AT3G01015 (TPX2 (targeting protein for Xklp2) protein family): involved in, IEP PMID:31638649; IMP PMID:31638649
- PIF3 (phytochrome interacting factor 3): involved in, IEP PMID:31638649
